# PROP1

Organism: Homo sapiens
Source: Harmonizome dataset Pathway Commons Protein-Protein Interactions
Set type: interacting protein
Association: protein-protein associations from low-throughput or high-throughput protein-protein interaction data
Measurement: association by data aggregation

PROP paired-like homeobox 1. This gene encodes a paired-like homeodomain transcription factor in the developing pituitary gland. Expression occurs prior to and is required for expression of pou domain transcription factor 1, which is responsible for pituitary development and hormone expression. Mutations in this gene have been associated with combined pituitary hormone deficiency-2 as well as deficiencies in luteinizing hormone, follicle-stimulating hormone, growth hormone, prolactin, and thyroid-stimulating hormone. [provided by RefSeq, Sep 2011] (NCBI Entrez Gene Database, 5626)

Genes (13):
HSPA8 ATN1 AMPH NCDN PITX2 EFEMP1 FAM20C TLE1 CNTN1 TLE5 CTNNB1 KCTD1 HESX1

Link: http://www.ncbi.nlm.nih.gov/gene/5626
